Transcription factor: ERF7 (AT3G20310)
Organism: Arabidopsis thaliana
Source: AGRIS AtRegNet (part 2 of 4)

DAP-seq targets, PMID 27203113, continued:
ZIP3, AT5G44306, AT5G04610, AT1G59660, AT3G09085, HB-2, AT3G19035, DXPS3, MRLK, AT1G75800, AT4G34320, AT3G58795, AT2G28810, AAE7, TIM44-1, AT5G57170, AT1G77730, AT4G10390, CIP7, SDC, AT2G36570, ADF5, EGY3, AT5G27330, CYP707A1,
DIN4, RNL, AT5G55040, AT5G27730, MAP70-1, AT4G19430, AT5G32241, AT2G27830, AT5G32520, AT3G48540, UGT72E3, CSTF64, AT4G37510, AT1G75620, PGR3, AT5G16810, RUP2, WAG1, CCH, AIL5, AT1G76020, YCF37, JLO, AT2G01020, ABCG40,
AT1G24735, AT4G39230, AT2G31018, MK, AT4G07944, AT4G31441, AT3G57100, PGIP1, AT2G46735, AT5G17000, AT1G74940, AT3G07195, HA4, AT5G57480, ALPHA-VPE, ABCG15, PDCB3, GER3, AT2G07000, AT1G37180, AT5G14920, AT1G20230, ORG4, GTE8, AT3G12000,
EXLA2, AT2G11910, XBAT31, AT5G42960, AT1G20040, AT4G23103, AT1G17665, ECA2, AT5G43570, AT3G59540, AT1G04570, CHR42, AT4G19220, SDH2-1, scpl48, AT4G30750, ZFP8, AT4G17245, ERF6, AT5G01230, ELF3, AT5G42010, CYCB2;3, GOS11, AT4G06700,
AT1G03510, SKD1, OVA9, PERK10, AT1G13755, AT3G60260, AT1G60290, AT5G22150, ATL6, RING, FLA18, AT3G51190, LBD31, AT3G19030, AT3G01750, AT5G64690, AT2G30984, AT3G01490, AT3G12440, AT3G53075, AT1G80950, PUP10, AT4G24030, AT4G35610, AT5G22920,
GYRB3, AT5G48550, bHLH38, AT4G35730, AT5G67550, AT4G28830, AT1G40101, UGP2, AT3G10015, MYB112, LARP6c, CCR3, ORP1A, ROT3, ABCG22, GEK1, AT1G01540, AT4G11655, KAT5, SKOR, ENGase85B, IAR1, PPC1, AT1G08170, EXL4,
AT2G24240, BRM, AT3G32940, AGO5, AT3G53400, bZIP44, HDA7, AT3G45040, AT2G25570, SSI2, AT2G15440, FLN1, HDA08, AT1G62870, AT5G23340, ATL5, AT5G05190, AT5G07360, AT5G47940, AT2G27660, CIP8, PERK7, AT1G04000, AT2G20100, AT1G65240,
AT5G18210, AT3G28980, AT2G14880, HEMG2, pPLAIIIbeta, PGL1, AT3G03620, MPL1, AT2G31810, AT5G19350, FUM1, AT5G16660, AT1G61860, EXL7, AT4G34170, AT1G02960, RPT4A, AT1G14010, AT5G53588, TCH3, AT3G58110, emb1379, MTM1, UBC20, AT1G64500,
GXMT1, AT5G53410, CIPK16, AT1G22610, AT2G18210, RIP1, NAS1, AT3G20975, ERF11, AT2G35680, ACS11, SWEET9, AT5G35070, AT2G47870, POLD4, VPS2.1, VPS41, FAS2, AT3G46280, AT3G25210, AT1G60230, AT2G28450, AT3G62950, AT4G32700, AT1G22410,
RAS1, JOSL, PAL4, AT1G22290, AT4G32105, SRP3, NAC070, AT1G52140, AT2G35658, AT5G27889, BETA-TIP, AT5G49280, AT4G20430, ATL3, AT2G19090, FLA12, AT2G17650, AT4G13600, PnsB1, HAC4, AT4G22810, AT1G56120, AT1G25275, AT3G62180, RGP4,
AT5G10630, AT5G13920, AT4G13265, ISPF, AT5G66270, CYP38, AT4G10450, UPS2, AT4G01410, AT2G35480, GRF10, AT2G45685, AT1G66610, AT3G12900, AT1G18560, AT3G61300, AT5G45500, AT4G33150, ABCF1, SRC2, AT3G14880, ECR1, AT1G52211, AT5G41580, AT3G45750,
RABH1c, EXPA7, AT4G13615, AT3G24506, AT5G07900, AT5G01200, AT2G05680, VGDH1, AT2G39640, AT3G06335, AT3G08530, AT5G64950, AT1G22120, AT4G33550, AT1G71870, AT3G25480, PRS3, MTO2, XTH8, RanBPM, AT5G48960, AT1G80520, RCD1, AT4G22190, TAP38,
TBL32, AT1G16740, AT3G28500, AT2G39870, AT1G53260, SSL1, IQD19, AT3G47550, AT2G35945, PLDP2, AT3G04160, AT5G20950, AT5G12010, NCED3, AT3G02100, AT3G55840, WOX13, WRKY28, AT2G46995, AT4G19920, BAG4, AT4G04390, NIP3;1, AT3G45720, EMB2766,
AT5G08650, SCL8, AT4G39470, AT2G20620, SNRK2.9, AT3G12210, AT1G62975, AT4G28025, AT4G32640, AT5G16040, AT1G35350, KAT3, SPI, RHL2, AT4G08830, AT3G27600, GAE2, AT2G37555, TIFY8, AT5G50120, GLIP5, AT1G10340, SSL3, AT2G36090, AT1G11560,
AT3G06440, AT1G80325, AT3G28200, PBRP, AT2G07480, KCO3, AT5G41400, AT5G24710, GNL2, AT5G65615, ALB3, IAA12, EMB1030, SCR, AKR4C11, AT2G37220, AT4G00752, AT1G06840, AT2G27720, AT2G47370, AT5G21100, AT1G29090, AT1G60020, NF-YC6, HDG4,
AT1G55040, AT1G74130, ARL2, AT2G42360, MES3, KCS1, AT4G03835, AT5G58800, GRH1, AT5G25550, BRG1, ERF12, AT2G40765, EDA3, UMAMIT13, AGP20, MTM2, CYCD3;1, AT5G61290, LOS4, AT2G36130, AT5G51150, KOR2, AT2G15610, SQE2,
AT5G65570, AT3G13780, MYB57, AT3G25030, SWEET13, AT5G47290, SCL3, TBL34, AT5G44220, AT3G24070, ABF3, AT2G41360, AT5G27900, TH8, ARC6, AT3G50340, AHBP-1B, AT5G19590, AT1G22540, AT3G44380, AT1G32090, AT1G52870, AT3G47030, AT3G17152, PCS1,
AT4G24644, AT3G13275, AT3G03855, UMAMIT2, AT3G17060, LPPbeta, AT5G65620, NIMIN-2, SRS5, AT4G29735, NAGK, ARI6, SBT3.3, AT3G60590, HTA11, AT5G16920, OFP6, AT4G01330, EXPA5, AT4G07942, TCP3, AT2G43630, AT4G39756, AT3G54100, AT3G24180,
MYB54, PFA-DSP2, G18F, AT2G31820, PSBQ-2, AT2G43260, AT4G39404, AT4G39753, AT5G49530, COP9, AT-IE, AT1G75810, AT5G47455, AT5G43520, AT5G58480, AT5G17350, AT3G18190, AT5G26180, AT1G71170, PHT3;2, AT3G27050, AT3G28950, ORA47, TBL11, AT3G56260,
GCH, BFT, AT1G30260, AT5G28523, AT2G37370, ATA1, AT4G28260, UBP23, PLL1, RCY1, RALFL25, EMB2752, AT3G08000, AT2G17110, AT1G44740, VAR3, PPDK, MOP10, HA8, AT1G78265, AT2G17033, AT1G15130, AT5G17040, maMYB, LARP1a,
AT5G44540, AT4G33670, TIC21, AT1G04200, AT1G55410, BT1, AT5G28750, AT4G09731, AT5G01670, MIZ1, EDA12, VFB1, PYL3, AT1G66890, AT2G15410, AT5G16720, OVA6, PRA1.B3, AT1G04540, AT1G63040, AT2G07400, UMAMIT43-psi, PyrD, AT2G33830, TAA1,
AT1G47389, AT2G05580, AT5G17720, AT3G57220, AT5G38640, HB20, AT5G57580, AT1G04425, AT1G56720, AT1G33360, AT5G38780, AT1G06750, AT4G35985, AT1G08845, AT5G12260, AT5G57270, AT1G20990, CXE17, AT5G04810, AT4G12210, AT3G08630, AT1G43245, AT3G57890, Plsp2A, AT1G75300,
ATL2, MYC3, AlaAT1, AT2G22060, AT1G49260, ASIL2, PP2-B14, AT5G19370, HAG1, AT5G42140, HAE, ACA10, AT1G26450, AT1G30130, UBA2A, WAVH1, AT4G28400, AT5G12400, AT2G07811, AT4G05090, AT2G14710, AT5G59650, AT5G52530, AT2G45290, TPK1,
IQD26, PNC1, AT4G23490, AT2G11940, AT5G10580, KRP2, AT3G07570, AT2G43850, MYB52, AT5G43870, AT5G09850, AT1G59880, UMAMIT11, AT1G26920, GAD3, AT4G06660, AT4G11375, AT1G49330, AT5G18990, AT1G02350, HSC70-1, AT3G28790, AT3G01160, AGL93, AT3G49350,
AT2G33847, AT1G80530, AT1G09995, emb1473, UCC2, AT5G26100, AT4G27620, PTAC16, AT5G51900, AT5G62210, AT5G13380, FMO GS-OX4, AT4G25707, AT5G67350, AT1G55240, CBL10, CRU2, SWEET14, AT2G22890, CYP83A1, YUC8, TTL1, AT5G15940, AT1G01440, ORA59,
AT5G10890, AT1G73950, TAF11b, AT4G26210, AT3G22540, AT5G14440, AT1G20030, AT5G62623, AT2G41770, WOX10, ALS3, AT3G44950, AT5G05025, AT2G37730, HSP1, AT5G01280, AT5G53380, AT5G26250, AT3G54270, BRG3, AT3G22968, AT4G19010, AT3G46910, PBF1, AT1G62120,
SD2-5, VIM1, AT2G23390, AT2G05040, AT4G08250, AT1G15090, FHIT, AT3G07320, AT3G50835, CAM3, AT3G46382, STT3A, AT4G00840, AT2G25460, AT5G43670, AT5G41140, TUB8, DEAR3, AT2G41810, AT1G52210, RIC7, RA-5, AT5G18220, AT4G34330, AT5G28040,
AT3G48510, AT1G19560, NHO1, AT3G59370, MORF1, NF-YB1, AT1G07135, AT1G01500, AT5G28237, AT1G70080, AT3G46380, AT1G62310, AT5G50030, AT4G17540, AT1G15010, AT1G67570, LUL1, PUB39, AT3G05230, AT2G21430, BCA4, WRKY17, AT5G03140, AT5G45275, EMB1687,
AS1, AT1G77940, AT1G19500, AT1G80470, AT1G78830, AT5G25800, AT2G36700, AT4G32290, AT1G48870, AT5G46170, AT4G17560, AT2G41450, AT1G28140, AT4G00750, AT3G60520, AT3G13930, AT4G03405, DEG10, AT2G45780, GSA2, AT3G07290, AT1G72820, AT1G47271, AT2G46320, MYB3R2,
AT2G10810, AT4G22530, AT2G26520, AT4G09750, AT1G12080, AT1G10640, HA5, AT3G42721, NIP2;1, MBD7, AT5G49560, AT4G30993, AT4G31460, CLE8, AT4G18940, AT1G74410, BIK1, AT1G69350, AT5G07572, UBC6, CYP71B12, AT3G43520, AT2G25320, AT5G01335, AT1G21490,
AT5G04500, AT4G07521, AT1G12330, AT1G21320, AT1G34160, AT5G05570, AT2G18570, AT5G40660, AT1G76878, ACD6, MES9, AKINBETA1, SHR, AT1G70250, SPY, AT4G01110, CLE42, AT5G67640, AT5G18350, AT3G58390, AT1G44760, FRO3, AT3G58470, SYP73, AT5G40600,
PHT4;2, AT1G75140, AT3G27027, AT2G34910, AT4G10080, AGC2-1, AT4G37480, CRK15, AT5G55896, FER, AT3G14260, AT2G40650, AT3G45490, AT1G20570, AT2G27080, AT3G44150, AT5G20870, AT5G19060, BXL1, RE2, AT1G66220, AT1G63140, G-TMT, AT3G33575, AT3G01930,
GL3, AT5G26262, PRMT7, AT1G46840, ELF5A-1, AT3G01730, AT3G06590, UBC10, AT1G65760, AT5G22840, AT2G24615, AT4G30030, AT4G31340, DPBF2, NAC077, MFDX2, AGL104, AT4G07950, AT5G23235, AT1G22330, AT1G75050, AT1G63950, AT5G58610, AT1G75710, AT5G45180,
BGAL10, AT2G18920, AT3G26770, RD2, AT2G05915, WRKY38, AT2G05110, OCT3, AT4G28790, AT1G55950, AT5G55050, AT5G20670, AT4G35500, AT2G04090, APX6, AT5G66240, WAKL6, AT5G54990, AT5G32404, AT1G21525, AT5G19290, AT3G19508, AT3G03680, THY-1, AT3G22070,
AT3G60750, AT3G47840, AT1G65720, GPAT8, AT5G27470, AT5G28673, AT3G50130, NF-YC13, cPT4, AT2G30620, AT4G23740, LOG2, MBR2, GATA4, AT4G29030, FAP2, AT1G19960, SYNC1, CIPK18, AT3G60440, AT4G35070, DFO, TCP16, AT4G28670, CEP2,
MGT7, AT1G70150, AT1G09410, AT5G35615, AT1G74458, TIM50, AT1G17270, BBX26, AT3G22160, AT5G38190, PBC2, STRS2, AT4G03364, AT5G38990, AT1G77405, AT3G01690, AT1G19420, UMAMIT10, PAB5, AT3G52390, LCR35, AT1G07830, AT4G39795, AT4G04245, AT5G26330,
AT1G64561, COPT3, AGP6, AT5G04710, AT1G76200, AT5G43140, RAPTOR1, AT4G15755, AT1G65750, PLL5, RABH1a, BPC5, AT3G48205, VIM5, AT5G60710, P5CS1, AT2G27180, AT4G09540, FBR12, AT4G21903, AT2G09187, AT1G20550, AT4G04200, AT5G01470, emb1507,
GAI, AT1G49650, BAT5, MYB99, AT1G05270, ALN, AT1G34200, ADR1-L3, AT1G63480, AT1G48160, LOX6, AT5G65370, AT4G00530, SCAR2, AT1G72170, AT2G29970, ACA.l, RFC3, AT1G26970, CLE14, AT1G37933, AT3G44830, CAX1, AT3G45210, PGDH,
AT3G03280, AT5G20860, AT2G07704, AT5G57410, AT1G34640, AGL71, AT3G06170, AT2G23060, PIN1, AT4G22390, AT4G31810, AT1G17510, AT4G06565, AT5G11990, AT4G14230, AT3G09980, AT4G06477, AT5G59270, COL5, AT1G17160, AT3G60480, AT1G20740, AT5G23405, WRKY14, ATL8,
STN8, AT2G30550, IAA19, AT3G51700, AT4G14090, AT3G06410, JAL22, LOG1, AT4G15040, AT4G16490, AT1G20670, HB30, MYBC1, AT1G71980, PME2, AT5G03580, AT1G20310, FBA6, PGA4, CYP97A3, CSI1, AKR4C10, IQD14, ACS6, AT2G07687,
AT1G61353, AT3G32110, AT2G38520, GRP5, AT1G51540, SBT4.12, AT1G47860, AT3G55760, AT5G67385, AT3G60910, AT4G19045, PAB1, CYP78A7, AT1G05675, AT1G01320, AT2G33705, AT2G19840, AT2G13542, AT3G01202, UGT71B8, EXO70H4, AS2, MTO1, AT5G61550, AT2G13840,
FTRA1, AT5G62650, PGSIP8, AT1G02150, AT3G15680, CEJ1, SBP2, AT4G23950, AT2G10940, CAO, PPCK1, AT4G24970, NPR3, OTP51, AT2G28570, AT5G55600, GRF3, PRA1.H, AT1G76965, AT2G28600, REP, AT1G32390, AT1G09500, UGT71C2, LINC2,
AT5G16730, ACT9, AT3G02840, LCR5, AT1G10455, TBL20, AT5G18260, HSFB3, AT1G18180, AT3G25430, CRR42, AT1G73980, DEG7, AT5G59050, AT5G66860, CPK9, ETP1, AT3G59270, AT1G43763, AT4G24805, EMB269, CYP81D11, AT2G43210, HB23, AT4G05587,
CLL1, AT5G51250, CUL4, AUG1, AT5G49770, DTX35, AT1G56540, AT5G57070, WAKL3, AT5G63130, AT5G47360, AT4G25600, HDG11, PLA2-DELTA, AT1G15480, AT2G30190, AT1G60590, AT2G04220, AT5G18630, AT5G42950, AT2G41160, HTR12, AT4G39170, AT2G24420, CLC2,
AT3G13660, AT5G55507, AT2G20950, AT1G05790, GAE5, AT2G13830, GCL2, NRPD7, AT1G30455, PGSIP4, IRX14, AT4G16410, CSDP1, CCP3, AT2G44330, IMD2, SPL12, AT4G28410, AT1G67590, OTP81, AT5G17540, AT5G11550, AT3G62310, TMAC2, PSBP-1,
AT1G73240, AT5G06805, AT5G22620, AT2G36220, PIFI, AT3G25600, AT3G18930, ARC5, CLT3, AT1G63850, AT4G25830, UGT74F1, EML3, AGL39, AT3G30520, AT3G47850, KOB1, AT5G49180, AT3G42727, PHT4;3, CIPK3, AT1G05520, MYB101, ERD2, APX5,
AT1G53785, AT4G19980, EDA9, RHS8, AT1G06320, GSTF3, HCF152, VRN5, AT3G53190, AT4G30410, AT2G03550, AT1G04560, BHLH100, FLA10, AT2G41750, MCM4, AT2G22900, AT1G71210, TBL5, BBX8, TAT3, AT1G21730, U1-70K, AT1G50920, CYP98A3,
GATL3, AT1G80580, AT3G20978, AT3G49830, delta-ADR, AT3G21210, AT1G38450, ARI11, NF-YA4, AT3G20170, AT1G69800, AT4G00413, AT1G42480, CTR1, MUM4, AT5G28210, AT5G46610, AT3G33148, AT1G21580, MLH3, MED9, AT5G34865, AT4G07965, AT5G14140, AT1G55760,
TPR13, ROP1, AT4G34950, AT5G61630, LAP1, KNAT3, OCT6, AT3G09735, CTC1, AT4G12190, AT3G51120, AT5G58530, AT2G42310, AT5G17670, HA9, NAC006, AT5G23390, AT2G39795, AT5G47210, AT4G25790, AT3G49560, RABA1g, AT3G51510, AT1G17030, AT2G14640,
HSFA7A, MAPKKK21, AT1G01830, SWI3C, AT3G02030, DUF8, FBL17, CPK23, AT2G25920, AT3G14480, AT5G58410, AT5G30420, AT3G02530, PRS, AT5G41690, LOB, AT4G16260, AT2G29070, BEH3, AT3G44770, AT2G20590, AT3G13740, MPPBETA, MDAR1, AT1G29030,
AT2G10965, AT5G07030, AT2G27580, AT2G42550, AT5G02430, TBL41, AT1G62500, LNG2, MED22B, AT1G64800, IQD22, SPPL3, AT1G26400, BLH4, AT4G21700, AT1G01810, AT1G72390, AT4G34540, HEC3, AT5G02460, PIP2;4, AT1G71840, PP5.2, TBL26, PnsL2,
ZW18, AT1G31780, PSBTN, NUDT9, AT2G47200, AT5G02220, AT4G38040, DOR, AT4G02010, AT5G10650, AT3G10720, AT3G22560, AT1G52320, AT3G57400, AT1G30880, AT1G19000, AT2G42150, Phox1, AT1G61760, AT1G18680, BBX18, AT3G43315, AT1G09130, AT4G35380, AT1G33811,
AT4G26010, AT1G78922, PAI3, AT2G37310, AT1G15740, PAL3, SBTI1.1, FDM5, AT5G17560, AT2G44130, MEE40, FEY, UMAMIT7, EB1C, AT3G06433, ELF4-L1, AT3G47540, AT5G40470, AT5G14890, AT3G43110, AT2G33170, AT1G26100, AT3G08780, XTH3, AT4G29770,
AT1G65032, AT5G17530, KCS7, TOC159, CYP710A1, AT5G47030, AT4G40042, AT2G23945, AT4G26950, ACBP5, AT2G41410, AT1G49170, TBL37, AT5G28480, HTH, AT1G80990, OSM34, PDLP7, LEA14, AT2G25605, AT1G19490, AT1G05577, CFM2, AT5G49215, AT1G27040,
ARK2, AT4G38670, AT1G22885, CYP98A9, NAKR2, AGT2, AFO, WRKY3, AT1G01980, AT1G79950, APRL5, FtsHi1, AT2G14730, AT5G49900, EXT3, GAMMA-ADAPTIN 1, TY1, AT1G61230, AT2G18876, AT5G49680, MYB31, AT5G42635, AT3G05170, FRB1, AT5G48175,
AT1G18485, POLGAMMA1, AT1G27120, CYP86A2, AT2G27980, DA1, scpl26, AT2G35880, LECRKA4.2, AT2G19780, AT1G71070, AT2G43150, AT3G13670, RKD3, AT1G54217, ATECP31, CID12, AT5G53260, ADK, AT1G21000, AT5G01595, NOA1, AT5G66090, EMB2769, AT5G06043,
AHL22, AT1G57770, F2KP, AT1G06760, AT1G36395, NDT1, AT5G18200, ARLA1C, AT4G15955, MAPKKK5, AT3G30405, AT3G04970, BEL10, AT5G14730, 5PTASE13, RCI3, AT3G12870, TRM8, DAD1, AT3G10912, AT4G14661, sks10, AT3G13820, AT5G44050, AT5G10780,
REF6, AT4G33940, OBP4, AT5G11310, TPR3, AT2G33320, PAR1, GAMMA CAL2, AT5G03400, AT5G67510, AT1G63570, AT5G67020, AT1G76830, SPT, AT5G07490, AT5G04480, AT3G10310, AT5G65250, CAT7, IRT2, AT4G19160, CYP89A2, AT3G15910, TIL1, AT5G49710,
AT2G39100, AT3G02760, AT2G06820, IDH-III, ANL2, AT5G48040, PRMT3, RIC10, AT5G46390, AT2G27650, AT2G26610, AT4G04392, AT5G62770, AT3G02900, AT3G06145, CRK26, AT4G34332, RBP-DR1, AT2G21080, AT4G33060, AT3G52860, HB22, KCS2, AT1G32980, AT4G29100,
AT1G33510, AT1G78910, AT5G50780, TCP9, HB24, AT5G62580, CRK18, AT3G50020, AT2G47090, AT5G39000, AT1G44890, AT1G18610, QRT3, AT1G29670, AT3G03990, MYB70, AT1G12440, AT4G07931, AT5G19890, LUP2, EIL3, APRR2, AT5G42250, AT4G38710, FAR6,
NCLPP7, AT1G79620, AT5G66220, BHLH92, GATA1, NHL3, AT4G09360, CIPK9, AT3G26750, CAX9, AT1G05280, AT1G20950, ACD2, PRA1.F4, MAPKKK15, NHL2, AT2G30160, AT5G35050, AT2G41870, AT1G74790, PFN2, BSH, AT1G16445, NDA1, MIR777,
ELIP2, AT3G26590, EXPB3, TMN1, AT5G19480, NRAMP6, AT4G39690, CDF1, AT2G10990, AT4G21720, PDAT, AT3G22440, AT3G19200, AT1G22190, AT1G55160, SAG29, SHV2, SKS1, AT1G52000, CYP77A9, AT3G61810, AT3G03270, LCR25, AT2G05812, PARP1,
HB17, AT1G02660, AT4G27020, OFP18, AT3G24760, VPS35C, AT5G39580, TBL27, AT5G03870, WOX1, emb2746, Z-ISO, AT5G05820, AT2G26750, GAD5, FIP1[V], AT5G05100, AT5G45530, AT3G45530, DCI1, LSH7, AT5G24570, TET6, AT1G17520, RER1,
MCM6, NUC, AT4G14900, AT2G39540, PSBQA, AT4G35510, AT3G48180, CPSF160, PHT1;8, AT4G19450, CRK19, AT5G24820, AT3G28330, AT4G19440, AT5G41420, MIR168a, AT1G64540, TTL3, AT1G24530, AT2G22880, AT1G71850, RGL1, AT1G09400, AT5G14090, AT5G42955,
AT4G27530, DEL3, ROP9, AT3G10575, AT4G23930, AUG4, AT1G48960, RABA6b, SPDS3, AT1G09160, SERAT2;1, AT2G40280, AT1G35370, AT5G38460, UTR1, AT5G11720, KCS10, OFP1, AT2G36261, AT1G75610, AT3G21985, LECRKA4.1, XTH31, AT3G18050, MRN1,
AT4G06627, AT2G25330, CBSX6, AT3G22910, MRH2, OXP1, AT4G25585, AT4G09160, UMAMIT36, AT3G46340, UGT89B1, AT4G38340, FRS2, AT5G22120, GLIP3, BGAL8, AT5G50830, CIPK15, HAI2, ABCG11, AT3G03456, PDIL1-3, AT4G12700, SWA1, GulLO2,
AT3G52500, AT2G32550, MRH6, AT1G63560, AT5G04440, AT1G68850, TIM23-2, AT1G30030, AT1G34041, AGO3, AT1G61750, AT1G31990, AT1G14580, AT2G27260, HAT9, AT3G09000, AT4G32390, AT2G07806, AT4G21820, SOB3, RTM1, AT4G33720, AT1G62680, AT3G11640, ABCB20,
AT3G43307, AT4G35120, TRS120, NAP7, AT1G04420, AT3G43955, AT5G66900, AT1G32950, AT2G46940, AT5G48570, ARF1, AT3G06160, E12A11, AT5G08240, SK20, AT5G01210, NAC046, AT1G28510, NAC095, PDX1.1, AT2G03410, AT3G52710, AT5G67540, AT4G02655, AT1G21528,
bHLH39, AT3G44840, AT1G03810, EMB2756, AT5G42825, FKD1, AT1G11380, AT1G30945, AT5G40860, AT4G06606, ATU2AF35A, AT4G36515, AT3G61185, AT4G06550, AT2G10970, EMB3135, AT3G43580, AT1G01660, TBL45, AT5G49700, RBOHA, DHDPS2, CSP41A, AT1G11060, A/N-InvD,
DUF6, Iqd4, ATSBT5.2, RBP47C', AT1G22350, NIR1, AT3G05250, AT2G01175, AT1G51990, DSI-1VOC, MYB3R-4, AT3G27250, AT2G47530, ARP, ACDO1, AT1G08280, AT4G10790, AT4G16460, AT1G35430, RHD1, AT2G06845, AT4G15390, AT2G33680, AT5G25530, AT2G42050,
AT1G48560, MIR2111b, AT4G16630, AT3G49910, AT3G02060, BZIP17, AT4G29240, AT4G38370, AT4G27660, DOF2, ADF9, CT-BMY, AT2G38010, AT1G73655, AT4G26385, SULTR4;2, AT4G14820, RP1, AT2G33255, GGT4, PFK5, AT2G40760, AT3G13030, AT5G29070, G1,
AT2G39210, AT4G25885, AT4G01200, AT1G63830, SIP1, PTAC13, NUDX26, AT5G40790, AT1G49490, AT3G59300, AT5G02550, AT1G64560, AT4G13100, AT1G69526, AT1G76720, AT4G11940, AT1G43140, AT1G02810, ATG2, AT2G20690, UGT75B1, AT4G05540, DCAF1, AT3G42386, RAPTOR2,
AT1G22680, HMA2, TRM9, AT2G41380, RLK1, AT1G34010, AT3G52527, AT5G13340, AT3G19440, SAR3, AT4G01865, AT2G32160, MSL5, LEJ2, ABCG26, AT1G72640, AT4G22290, AT2G43540, AT1G21050, AT3G60780, AT3G57470, AT1G15120, AT1G17970, AT5G04680, PLDBETA2,
AT1G77830, AT4G13370, cICDH, AT5G07740, AT5G11930, AT1G34040, AT1G13670, AT3G08960, PUB25, AT1G80000, AT2G45590, NF-YA8, AT5G16460, ABA1, AT3G26775, AT3G07080, JAL33, SLAH1, NdhU, AT1G28135, RXF12, GSL11, GDU4, AT5G44574, PSD3,
THA2, AT3G18950, AT5G34869, PLC8, AT2G43370, AT4G24204, AT2G47360, PDF1.2b, ABF1, AT4G06538, AT1G43005, AT5G62930, AT4G32220, NSP5, AT3G06180, AT4G33467, AT3G49190, AT3G25160, HK5, AT4G30390, VSR5, AT2G29800, AT4G20800, COW1, ATB' ALPHA,
SK6, TOM3, DFL1, AT3G60897, AT5G03930, AT4G23000, AT1G64142, ABCI18, AT1G22160, AT2G33855, AT5G47950, AT5G09345, UMAMIT19, MAP1D, AT5G10560, RHA3B, CDC6, SWEETIE, AT5G13400, ARP5, AR781, AT1G54740, ARO4, AT5G18790, CNX5,
AT5G10980, AT1G37000, AT3G44093, AT4G33420, JKD, LHCB4.2, AT2G20560, AT2G19390, AT1G71410, SLP2, EXPA8, AT2G30300, AT1G23205, AT1G70880, AT5G60700, AT2G21290, ATE1, A/N-InvF, UMAMIT12, TOPP3, AT2G17920, AT2G15695, AT4G09587, AT1G77131, IRE,
AT4G24160, AT5G62627, AT2G32350, AT1G27400, AT5G62560, RIK, AT1G21327, ABCI19, NFU2, AT3G62080, AT3G13228, CCR2, XIH, AT1G48990, AT5G01030, AT5G52420, AT2G11522, ATS3, AT2G28200, AT2G27390, GSO1, LSU1, LOX1, CYP710A3, RMR1,
AT1G03320, AT2G35330, AT1G56140, AT2G44310, AT3G50790, AT5G36900, PHB3, AT3G44980, PEL3, AT4G30640, AT2G23360, AT2G24255, AT3G17950, AT5G42500, AT2G41178, GS1, AT1G70630, AT4G02170, AT5G44090, AT1G09190, AT5G35336, NEK2, AT5G24370, AT4G15940, SCE1,
AT5G04390, AT2G13420, PRA1.E, CAF1, AT3G30875, AT2G47690, AT5G41755, GDPD4, AT4G13680, AT3G30838, AT3G45410, ABCG35, AT1G11905, AT3G62200, SIP3, MSRB5, AT5G64090, AT5G11710, RPL12-C, AT1G11520, ASAT1, PYL13, GH9B17, AT2G29670, CSR1,
AT2G06002, AT3G43310, AT5G22090, AT5G38080, AT5G08420, AT1G20690, IRE1A, MYBR1, AT4G24760, AT2G02370, AT3G53820, AT4G38120, UNE11, DAU2, AT2G46495, ORP3B, LBD38, INDH, CYP81D3, AT1G21940, AT3G10845, AT4G16150, AT3G09570, AT5G38370, GTA2,
AT3G32912, CPL3, CKL2, AT1G02305, WOX8, HXK1, AT3G44100, LCL1, AT3G50420, AT4G19900, AT4G04105, AT5G38610, CIPK25, AT3G46904, AT3G05425, AT3G24040, AT2G13422, RRP41, AT1G14345, AT4G30400, AT2G18750, AT3G16750, HSFA1E, AT1G80320, AT2G42560,
AT1G07160, AT1G15230, AT3G13227, ARR4, FD, AT2G34585, PIL5, AT3G42806, AT3G44705, AT2G01720, UGT74B1, AT4G10160, AT1G15350, P1R1, WRKY58, TIM23-3, AT4G16750, AT1G23590, SAHH2, JP630, AT3G17830, ARR3, AT1G36230, AT1G78790, MGP3,
WNK2, UCC3, AT5G47830, AT3G14830, AT5G53850, AT5G53895, AT5G11130, CRF9, OVA5, HY5, AT4G16500, AT5G34868, ATX2, AT3G50230, AT4G05400, AT1G27670, AT2G36410, AT4G08960, AT2G02840, AT2G28540, EXL5, AT2G20050, AT1G32670, AT1G12810, AT3G17998,
AT5G18390, AT5G09720, NATA1, AT5G50180, AT4G12423, AT3G17460, AT2G36210, EMB3105, GRP2, PUB26, AT2G20920, AT3G11890, BG1, ATNTT2, HCF243, AT2G07716, AT4G25780, AT1G34750, Fes1B, AT5G31355, AT3G43583, AT3G57320, AT2G43770, SYP124, AT5G30406,
AT2G37990, AT2G15327, AT1G02681, NPQ4, AT1G50570, RLP12, PPa6, AT5G13090, AT5G03600, AT3G23960, AT1G24430, AT1G24360, AT4G40080, AT3G17780, AT5G21280, AT2G23830, PIF3, AT4G15610, AT3G03010, AtSPO22, AT5G02240, AT4G39790, AT2G34750, ATGA2OX3, POLA2,
AT3G04050, AT3G42610, AT4G16040, AT2G05801, CRK32, PSAL, AT2G25200, AT3G54750, GIF3, AT1G45170, AT1G07800, NDPK2, AT3G52470, ESE1, AT3G60960, RCAR1, SYCO ARATH, CHX26, AT4G08760, SUS1, AT5G16220, Mfl1, AT2G20380, AT5G43950, PP2-A15,
MAPKKK17, FER3, GGPS4, NRT2.7, AT4G10730, AT5G65660, AT3G48425, CYP72A14, AT2G47380, AT3G03060, HMA5, AT3G10510, AT3G23600, AT4G34450, AT5G21970, AT5G66720, AT3G24690, PYL5, AT3G17920, AT1G79070, AT2G46550, AT3G21400, AT2G34810, PREP1, AT1G20130,
AT1G05170, MIR169b, AT2G27420, AT4G28005, ROPGAP3, AT2G36320, AFP2, PHYE, AT3G24068, SAG21, AT2G45670, BGAL16, CPN60B, ABAP1, FD3, AP1, AT1G78780, AT3G19430, AT2G22790, AT2G46493, AT4G11521, AT4G38640, RTFL8, EMB1241, AT2G33620,
RBP45B, AT5G28469, AT1G68580, AT1G25510, SSL2, AT3G01870, RING1, Y14, AT4G34750, YSL2, AT1G05860, AT3G58450, MYB102, AT1G49850, AT3G43250, GRP4, AT5G11940, AT1G14940, AT3G03130, NAC027, AT4G20820, AT1G51210, AHL19, RGE1, CXE5,
AT4G01670, AT2G21235, APL, IMS1, AT4G04635, SWEET10, SNZ, OFP14, AGP31, AT4G05556, AT4G17690, COL3, AT1G24600, AT5G21060, GATA2, CLPB3, MIR157c, 4CL3, AT2G40935, AT5G25930, AT2G42080, U11/U12-31K, PDC3, AT3G45020, AT2G17850,
AT5G26680, AT1G02360, AT4G29070, DELTA-OAT, AT5G50900, AT5G20820, DG1, AT4G16024, AT2G27610, AT2G23440, AT1G74240, PAD1, AT4G17620, AT2G34840, AT5G40150, AT1G32120, CLL2, CRK39, AT1G27100, AT1G03670, AT5G59770, AT3G05545, AT1G02700, AT2G25964, AT1G80870,
AT4G04407, AT1G15710, LAC1, PHB4, VHA-A3, AT5G28497, AT1G11125, AT1G71950, AT3G48650, AT5G51840, CYS1, AT2G02410, AT5G58490, MTR4, AT3G04640, ETFQO, AT1G35500, AT2G16800, UBC37, SNRK2-8, AT5G10410, AT4G09670, AT4G12980, RABB1a, AT2G26630,
AT3G29075, HMT-1, LPLAT2, AT3G44190, AT5G62900, HEN2, AHG2, AT5G29090, AT5G26830, AT2G31945, AT1G60380, UMAMIT9, AT3G22136, PERK1, AT1G29680, NRT2.3, ESE3, AT3G33081, AT5G22810, GRP7, AT4G08110, AT5G64970, AT2G22370, LPR1, AT2G47280,
AT1G33380, AT5G03490, TSL, AT3G22142, MURE, SQE6, AT1G48570, AT3G11740, AT1G61890, AT5G09290, AT1G65070, SDH4, AT1G78070, AT5G14720, GATA23, ZFP6, AT2G47890, AT2G34380, AT3G11560, OTP43, SCA3, NCED6, PG2, AT3G43825, AT2G46250,
AT1G11925, AT3G62620, AHL1, DREB1A, HKT1, DXPS1, AT1G51770, AT1G35420, AT1G04330, J11, AT5G49138, AT4G28690, AT1G20735, CHR5, AT1G71200, AT4G29260, AT1G22030, TIL, AT3G04470, AT3G17670, EPF2, AT1G48200, AT2G16760, PETE1, AT1G25370,
AT5G18340, SEC5A, AT2G09800, PANC, AT4G27852, AT1G14430, AT3G57490, AT4G22960, ACX1, PUB23, AT4G04925, AT4G04100, SEF, AT1G69587, GPAT6, AT2G20362, RPA1A, AT1G11730, AT1G30760, AT2G23100, AT2G33845, AT3G29036, TPR2, AT5G48050, AT1G12850,
AT2G32415, RIN1, ACS8, AT4G31830, AT1G64590, MYB11, TOC1, EXO70D3, AT1G10810, AT3G58630, TGA1, AT3G54510, AT5G63010, AT4G24320, BETA-OHASE 2, AT5G53080, GAMMA-VPE, U2AF35B, AT3G32455, AT3G13940, AT4G25980, RABA1b, AT1G64430, PLA2A, AT4G19240,
AT3G19520, AT3G09930, TPR7, AT1G32760, AT3G11120, AT1G77040, AT4G34310, EBF2, AT2G43390, AT5G65180, AT1G19900, AT3G61930, AT4G12060, NBP35, ADC1, AT5G04830, AT2G44780, AT4G04120, AT1G10095, AT5G41670, GPT1, AT3G04854, AT5G32925, AT2G40450, AT3G20640,
AT5G11470, AT1G32690, CRR6, ZFP2, AT3G11600, AT5G55620, AT1G08790, AT1G10090, AT2G24360, AT1G05240, PYL1, SUVH7, AT5G59070, AT5G10130, AT5G19750, MSP2, AT2G35612, MENG, AT4G23330, TPS11, AT1G75600, GAE6, PRORP2, CIPK2, AT1G33430,
AT1G12500, AT1G62214, AT5G25990, AT5G65260, AT2G17975, AT5G65520, iqd15, BRXL4, AT3G07870, ASL15, UGD3, AT4G02360, ILP1, AT1G55220, AT3G01450, AT4G33800, RABA4C, AT3G08570, AT4G39050, AT1G27921, AT4G29550, AT1G15400, AT5G32825, AT1G56710, AT5G61620,
AT1G76600, SUVH1, UPL4, AT3G33118, LRX3, AT1G24560, AT5G33439, AT2G47710, AT5G49850, AT3G50880, AT5G16700, AT5G61890, AT5G48440, GH9B1, BAP1, LHCA1, AT1G47330, AT3G30145, CAT4, KCS3, RPM1, AT1G15190, AT3G47980, REM22, AT3G08880,
AT5G12340, SS3, AT1G13610, AT1G64385, AT2G45360, KAN2, PRA8, P1R3, AT3G25577, AT4G13840, ABCG8, AT2G01680, AT3G09470, AT3G47610, AT3G44970, AT2G32600, AT4G27340, AT2G25800, AT2G06025, AT5G15660, AT4G22900, AT3G11960, AT5G63085, MYB120, PIN4,
AT5G03660, AT3G18180, AT1G07870, AT1G40104, AT5G60000, AT5G27890, FIP2, LHCB2.2, AT2G36854, LON1, CRA1, AT5G28515, AT2G16710, UCP5, RABH1e, AT3G11110, HVA22C, RAV2, BBX28, AT4G35710, XIC, AT5G27845, EDA40, PAP13, ERF7,
AT3G30415, PIF7, AT5G63620, PFK2, NEF1, AT3G49540, AtkdsA1, DOG1, AT3G60110, AT4G12740, p24delta5, HCD1, TSPO, AT1G57670, AT1G17330, BIA1, AT5G44760, ARF16, AT1G43580, AT5G16235, GT18, AT4G32765, HIT3, AT2G42390, AT1G76580
